# GTP hydrolysis and joining of the 60S ribosomal subunit

Organism: Homo sapiens
Source: miEAA, miRPathDB Reactome mature

microRNAs (35):
- hsa-let-7a-5p
- hsa-miR-100-5p
- hsa-miR-1180-3p
- hsa-miR-1250-5p
- hsa-miR-125b-5p
- hsa-miR-1260b
- hsa-miR-149-5p
- hsa-miR-16-5p
- hsa-miR-186-5p
- hsa-miR-18a-3p
- hsa-miR-193b-3p
- hsa-miR-22-3p
- hsa-miR-31-5p
- hsa-miR-323b-5p
- hsa-miR-324-3p
- hsa-miR-331-3p
- hsa-miR-410-5p
- hsa-miR-423-3p
- hsa-miR-4433a-5p
- hsa-miR-4464
- hsa-miR-4477a
- hsa-miR-4748
- hsa-miR-484
- hsa-miR-494-5p
- hsa-miR-505-5p
- hsa-miR-615-3p
- hsa-miR-6508-5p
- hsa-miR-652-3p
- hsa-miR-6717-5p
- hsa-miR-6828-3p
- hsa-miR-744-5p
- hsa-miR-766-3p
- hsa-miR-8067
- hsa-miR-92a-3p
- hsa-miR-99a-5p
